Organism: Mus musculus
Source: MSigDB 2026.2.Mm, Mammalian Phenotype Ontology

Members (118):
- Acvr2a (activin receptor IIA)
- Alx1 (ALX homeobox 1)
- Ascl5 (achaete-scute family bHLH transcription factor 5)
- Asxl1 (ASXL transcriptional regulator 1)
- Baz1b (bromodomain adjacent to zinc finger domain, 1B)
- Bmp5 (bone morphogenetic protein 5)
- Brd4 (bromodomain containing 4)
- Cacna1s (calcium channel, voltage-dependent, L type, alpha 1S subunit)
- Cask (calcium/calmodulin dependent serine protein kinase)
- Ccn2 (cellular communication network factor 2)
- Cdk10 (cyclin dependent kinase 10)
- Chrd (chordin)
- Chst11 (carbohydrate sulfotransferase 11)
- Chuk (conserved helix-loop-helix ubiquitous kinase)
- Cnbp (cellular nucleic acid binding protein)
- Col11a1 (collagen, type XI, alpha 1)
- Col2a1 (collagen, type II, alpha 1)
- Cplane1 (ciliogenesis and planar polarity effector 1)
- Crkl (Crk like proto-oncogene, adaptor protein)
- Csgalnact1 (chondroitin sulfate N-acetylgalactosaminyltransferase 1)
- Dlg1 (discs large MAGUK scaffold protein 1)
- Dlx5 (distal-less homeobox 5)
- Dlx6 (distal-less homeobox 6)
- Dph1 (diphthamide biosynthesis 1)
- Dync2i1 (dynein 2 intermediate chain 1)
- Ece1 (endothelin converting enzyme 1)
- Edn1 (endothelin 1)
- Ednra (endothelin receptor type A)
- Egfr (epidermal growth factor receptor)
- Eya1 (EYA transcriptional coactivator and phosphatase 1)
- Fgf9 (fibroblast growth factor 9)
- Fgfr1 (fibroblast growth factor receptor 1)
- Fgfr2 (fibroblast growth factor receptor 2)
- Fgfrl1 (fibroblast growth factor receptor-like 1)
- Foxc1 (forkhead box C1)
- Foxc2 (forkhead box C2)
- Foxn3 (forkhead box N3)
- Fuz (fuzzy planar cell polarity protein)
- Gata3 (GATA binding protein 3)
- Gcn1 (GCN1 activator of EIF2AK4)
- Gja1 (gap junction protein, alpha 1)
- Gli2 (GLI-Kruppel family member GLI2)
- Gpc3 (glypican 3)
- Grem2 (gremlin 2, DAN family BMP antagonist)
- Gsc (goosecoid homeobox)
- Hand2 (heart and neural crest derivatives expressed 2)
- Hapln1 (hyaluronan and proteoglycan link protein 1)
- Hnrnph2 (heterogeneous nuclear ribonucleoprotein H2)
- Hoxa3 (homeobox A3)
- Hspg2 (perlecan (heparan sulfate proteoglycan 2))
- Ifitm5 (interferon induced transmembrane protein 5)
- Ift27 (intraflagellar transport 27)
- Ihh (Indian hedgehog)
- Impa1 (inositol (myo)-1(or 4)-monophosphatase 1)
- Irf6 (interferon regulatory factor 6)
- Itgb1 (integrin beta 1 (fibronectin receptor beta))
- Kat6b (K(lysine) acetyltransferase 6B)
- Limk2 (LIM domain kinase 2)
- Lmna (lamin A)
- Loxl3 (lysyl oxidase-like 3)
- Ltbp1 (latent transforming growth factor beta binding protein 1)
- Mks1 (MKS transition zone complex subunit 1)
- Mmp14 (matrix metallopeptidase 14 (membrane-inserted))
- Mmp2 (matrix metallopeptidase 2)
- Mnt (max binding protein)
- Msx1 (msh homeobox 1)
- Nabp2 (nucleic acid binding protein 2)
- Nedd4 (neural precursor cell expressed, developmentally down-regulated 4)
- Nfic (nuclear factor I/C)
- Otx2 (orthodenticle homeobox 2)
- Pappa2 (pappalysin 2)
- Pax9 (paired box 9)
- Pdpk1 (3-phosphoinositide dependent protein kinase 1)
- Pds5b (PDS5 cohesin associated factor B)
- Pgap1 (post-GPI attachment to proteins 1)
- Phex (phosphate regulating endopeptidase homolog, X-linked)
- Pitx1 (paired-like homeodomain transcription factor 1)
- Pole4 (polymerase (DNA-directed), epsilon 4 (p12 subunit))
- Prdm16 (PR domain containing 16)
- Prickle1 (prickle planar cell polarity protein 1)
- Prrx1 (paired related homeobox 1)
- Pth1r (parathyroid hormone 1 receptor)
- Pthlh (parathyroid hormone-like peptide)
- Rfng (RFNG O-fucosylpeptide 3-beta-N-acetylglucosaminyltransferase)
- Ror2 (receptor tyrosine kinase-like orphan receptor 2)
- Rpgrip1l (Rpgrip1-like)
- Rspo2 (R-spondin 2)
- Ryk (receptor-like tyrosine kinase)
- Satb2 (special AT-rich sequence binding protein 2)
- Sc5d (sterol-C5-desaturase)
- Sh3pxd2b (SH3 and PX domains 2B)
- Six1 (sine oculis-related homeobox 1)
- Ski (ski proto-oncogene)
- Slc39a13 (solute carrier family 39 (metal ion transporter), member 13)
- Smad2 (SMAD family member 2)
- Sostdc1 (sclerostin domain containing 1)
- Sox9 (SRY (sex determining region Y)-box 9)
- Tbx1 (T-box 1)
- Tbx15 (T-box 15)
- Tcof1 (treacle ribosome biogenesis factor 1)
- Tfap2a (transcription factor AP-2, alpha)
- Tgds (TDP-glucose 4,6-dehydratase)
- Tgfb2 (transforming growth factor, beta 2)
- Tmem107 (transmembrane protein 107)
- Tmem67 (transmembrane protein 67)
- Tnfsf11 (tumor necrosis factor (ligand) superfamily, member 11)
- Trp63 (transformation related protein 63)
- Trps1 (transcriptional repressor GATA binding 1)
- Vax1 (ventral anterior homeobox 1)
- Vegfa (vascular endothelial growth factor A)
- Vps25 (vacuolar protein sorting 25)
- Wdr11 (WD repeat domain 11)
- Wdr19 (WD repeat domain 19)
- Wnt5a (WNT family member 5A)
- Xylt1 (xylosyltransferase 1)
- Zeb1 (zinc finger E-box binding homeobox 1)
- Zfhx4 (zinc finger homeodomain 4)
- Zic5 (zinc finger protein of the cerebellum 5)

Gene list: MP_SMALL_MANDIBLE
reduced size of the lower bony framework of the mouth where the inferior teeth are held
Exact source: MP:0004592
